Streptococcus pneumoniae: curated Gene Ontology annotations
Source: UniProt-GOA
Evidence codes: EXP inferred from experiment; IC inferred by curator; IDA direct assay; IMP mutant phenotype; IPI physical interaction; ISS sequence or structural similarity

NAD binding (molecular function, GO:0051287)
- cap3A (UDP-glucose 6-dehydrogenase): enables, ISS

UDP-glucose 6-dehydrogenase activity (molecular function, GO:0003979)
- cap3A: enables, ISS

dihydrofolate reductase activity (molecular function, GO:0004146)
- dfr (Dihydrofolate reductase): enables, IMP PMID:19950924

hydrolase activity (molecular function, GO:0016787)
- bgaA (Beta-galactosidase): enables, IMP PMID:21602213

protein binding (molecular function, GO:0005515)
- stkP (Serine/threonine-protein kinase StkP): enables, IPI with UniProtKB:Q8KY51 PMID:19502404
- phpP (Protein phosphatase PhpP): enables, IPI with UniProtKB:A0A0H2UNK2 PMID:19040630; enables, IPI with UniProtKB:Q8KY50 PMID:19502404

protein serine kinase activity (molecular function, GO:0106310)
- stkP: enables, EXP PMID:15720398

protein serine/threonine phosphatase activity (molecular function, GO:0004722)
- phpP: enables, EXP PMID:15720398

pullulanase activity (molecular function, GO:0051060)
- spuA (Pullulanase A): enables, EXP PMID:11083842

site-specific DNA-methyltransferase (adenine-specific) activity (molecular function, GO:0009007)
- dpnA (Type II methyltransferase M2.DpnII): enables, EXP PMID:2687877
- dpnM (Type II methyltransferase M1.DpnII): enables, EXP PMID:2989823; enables, EXP PMID:2687877

thioredoxin-dependent peroxiredoxin activity (molecular function, GO:0140824)
- tpx (Thiol peroxidase): enables, EXP PMID:9141476

type II site-specific deoxyribonuclease activity (molecular function, GO:0009036)
- dpnB (Type II restriction enzyme DpnII): enables, EXP PMID:2824782

Gram-positive-bacterium-type cell wall (cellular component, GO:0009275)
- spuA: located in, IC PMID:11083842

cell surface (cellular component, GO:0009986)
- spuA: located in, IDA PMID:11083842

cytoplasm (cellular component, GO:0005737)
- msrD (Probable macrolide resistance translation factor MsrD): located in, ISS
- phpP: located in, EXP PMID:19502404

plasma membrane (cellular component, GO:0005886)
- stkP: located in, EXP PMID:15720398

adhesion of symbiont to host epithelial cell (biological process, GO:0044651)
- pspK (Gram-positive cocci surface proteins LPxTG domain-containing protein): involved in, IMP PMID:23115034

cell adhesion (biological process, GO:0007155)
- bgaA: involved in, IDA PMID:21602213

regulation of cell division (biological process, GO:0051302)
- stkP: involved in, IMP PMID:22431591
